GO term: activin receptor activity, type I
Species: Bos taurus
Database: Gene Ontology annotations
Description: Combining with activin-bound type II activin receptor to initiate a change in cell activity; upon binding, acts as a downstream transducer of activin signals.
Identifier: GO:0016361
Synonyms: type I activin receptor activity
Parent terms: is a activin receptor activity
Aspect: molecular function
Evidence codes: IBA biological aspect of ancestor; IEA electronic annotation; ISS sequence or structural similarity

Genes annotated directly (5):
- ACVR1 (activin A receptor type 1): enables, IEA; ISS
- ACVR1B (activin A receptor type 1B): enables, IEA
- ACVR1C (activin A receptor type 1C): enables, IBA; IEA
- ACVRL1 (activin A receptor like type 1): enables, IEA
- TGFBR1 (transforming growth factor beta receptor 1): enables, IBA
